Gene set: PMC7930333-Table 1.XLSX-Exp 1-2 Down-Regulated genes-Unnamed 8
Species: Homo sapiens
Database: Enrichr library Rummagene signatures
Study: PMC7930333
Set type: gene sets mined from supplementary tables of open-access papers
Resource: https://rummagene.com/

Labelled down (235):
ABTB3, ADTRP, ANLN, APOBEC3B, APOBEC3D, APOBEC3F, APOBEC3G, APOBEC3H, ARHGAP11A, ASF1B, ASPM, ATAD2, AURKA, BARD1, BCL2A1, BDKRB1, BIRC5, BLM, BORA, BRCA1, BRIP1, BUB1, BUB1B, CCDC77, CCNA2,
CCNB1, CCNB2, CCNE2, CDC20, CDC25C, CDC45, CDC6, CDC7, CDCA2, CDCA3, CDCA5, CDCA8, CDK1, CDKN3, CDT1, CENPA, CENPE, CENPF, CENPH, CENPK, CENPL, CENPM, CENPQ, CENPU, CENPW,
CEP55, CHAF1B, CHEK1, CKAP2, CKAP2L, CKS2, CNIH3, CXCL5, CXCL6, DBF4, DCK, DDIAS, DDIT4L, DEPDC1, DEPDC1B, DLGAP5, DNAJC9, DTL, E2F7, E2F8, ECT2, EDNRA, ERCC6L, ESM1, ESPL1,
EXO1, EZH2, FAM107B, FANCG, FANCI, FBXO5, FCRLB, FEN1, FIGNL1, FOXM1, FRMD3, G0S2, GAS2L3, GEN1, GINS1, GINS2, GINS3, GINS4, GMNN, GPAT3, GRAMD1C, GRB14, GTSE1, H2AX, HAS1,
HAUS8, HELLS, HJURP, HMGB2, HMMR, ID1, ID3, ID4, IL33, ITGA2, ITGA6, KIF11, KIF14, KIF15, KIF18A, KIF18B, KIF20A, KIF20B, KIF22, KIF23, KIF2C, KIF4A, KIF4B, KIFC1, KNL1,
KNSTRN, KNTC1, LIN9, LMNB1, LRP8, LRR1, MAD2L1, MASTL, MCM10, MCM2, MCM3, MCM4, MCM5, MCM7, MELK, MIS18A, MKI67, MMP10, MND1, MTFR2, NCAPD2, NCAPG, NCAPG2, NCAPH, NDC1,
NDC80, NEIL3, NEK2, NEMP1, NETO2, NOG, NUF2, NUSAP1, OIP5, ORC1, ORC6, PARPBP, PBK, PCLAF, PIMREG, PKIA, PLK1, PLK4, PNP, POC1A, PODXL, POLA1, POLE2, PRC1, PRIM1,
PRKAR2B, PRR11, PSMC3IP, PSRC1, PTGER2, PTTG1, PTTG2, PTTG3P, RACGAP1, RAD51AP1, RAD54B, RADX, RASD2, RFC3, RFC4, RFC5, RGS4, RNASEH2A, RNF128, RRM2, SACK1D, SALL1, SFR1, SGO2, SHCBP1,
SKA1, SKA3, SMC2, SMC4, SPAG5, SPC24, SPC25, SSX2IP, STC1, STIL, TACC3, TCF19, TFPI2, THBD, TJP2, TK1, TM4SF1, TMEM158, TMSB15A, TNFRSF1B, TOP2A, TPX2, TRAIP, TRIP13, TTK,
TYMS, UBE2C, UBE2T, VRK1, WDHD1, WDR76, ZNF367, ZNF536, ZWILCH, ZWINT
